Organism: Caenorhabditis elegans
Source: Alliance of Genome Resources curated wild-type expression

Genes expressed here (1):
- lin-29 (C2H2-type domain-containing protein;Zinc finger transcription factor lin-29): (Nematoda Life Stage, immunohistochemistry) PMID:9986728

Structure: R3L_hyp
male tail seam cell, R3 left.
Identifier: WBbt:0008047
Parent terms: is a R3_hyp
